GO term: establishment of epithelial cell apical/basal polarity
Species: Gallus gallus
Database: Gene Ontology annotations
Description: The specification and formation of the apicobasal polarity of an epithelial cell.
Identifier: GO:0045198
Parent terms: is a polarized epithelial cell differentiation; is a establishment of apical/basal cell polarity; is a establishment or maintenance of epithelial cell apical/basal polarity; is a establishment of epithelial cell polarity
Aspect: biological process
Evidence codes: IBA biological aspect of ancestor; IEA electronic annotation; ISS sequence or structural similarity

Genes annotated directly (2):
- CDC42 (cell division cycle 42): involved in, ISS; IEA
- MYO9A (myosin IXA): involved in, IBA; IEA

Genes annotated directly: involved in, IEA (4):
- SLC9A3R1 (SLC9A3 regulator 1)
- SH3BP1 (SH3 domain binding protein 1)
- MSN (moesin)
- OPHN1 (oligophrenin 1)
